# CCR4-NOT complex

Organism: Bos taurus
Source: Gene Ontology annotations
Aspect: cellular component
Evidence codes: IBA biological aspect of ancestor; IEA electronic annotation; ISS sequence or structural similarity

The Ccr4-Not complex is an eukaryotically conserved deadenylase that can initiate cytoplasmic mRNA decay, and reduce translation by releasing poly(A)-binding protein (Pab1/PABPC1). Ccr4-Not contains seven core subunits, including two poly(A)-specific exonucleases, Ccr4/CNOT6/CNOT6L and Caf1/Pop2/CNOT7/CNOT8.

Genes annotated directly (7):
- CNOT10 (CCR4-NOT transcription complex subunit 10): part of, IEA; ISS; IBA
- CNOT11 (CCR4-NOT transcription complex subunit 11): part of, IEA; IBA
- CNOT12 (CCR4-NOT transcription complex subunit 12): part of, IBA; IEA
- CNOT4 (CCR4-NOT transcription complex subunit 4): colocalizes with, IEA | part of, IEA
- CNOT7 (CCR4-NOT transcription complex subunit 7): part of, IEA; ISS
- CNOT9 (CCR4-NOT transcription complex subunit 9): part of, IEA; ISS
- ZFP36 (ZFP36 ring finger protein): colocalizes with, IEA; ISS

Genes annotated directly: part of, IEA (6):
CNOT2, CPEB3, CNOT3, CNOT8, CNOT1, CNOT6L

Identifier: GO:0030014
Parent terms: is a intracellular protein-containing complex
Child terms with annotated genes: CCR4-NOT core complex (5)
